Organism: Homo sapiens
Source: DSigDB
Evidence: Therapeutic Target Database

Inhibitor (5):
GALE, HDAC1, HDAC2, HDAC4, HDAC6

Compound: Psammaplin A
